Pathway: PID_HDAC_CLASSII_PATHWAY
Species: Rattus norvegicus
Database: MSigDB C2, Enrichment Map gene sets
Note: members projected from human orthologs

Genes (26):
- Ankra2 (ankyrin repeat family A member 2)
- Bcl6 (BCL6, transcription repressor)
- Camk4 (calcium/calmodulin-dependent protein kinase IV)
- Esr1 (estrogen receptor 1)
- Gata1 (GATA binding protein 1)
- Gata2 (GATA binding protein 2)
- Gnb1 (G protein subunit beta 1)
- Grk2 (G protein-coupled receptor kinase 2)
- Hdac10 (histone deacetylase 10)
- Hdac11 (histone deacetylase 11)
- Hdac3 (histone deacetylase 3)
- Hdac4 (histone deacetylase 4)
- Hdac7 (histone deacetylase 7)
- Hsp90aa1 (heat shock protein 90 alpha family class A member 1)
- Mef2c (myocyte enhancer factor 2C)
- Ncor2 (nuclear receptor co-repressor 2)
- Nr3c1 (nuclear receptor subfamily 3, group C, member 1)
- Ran (RAN, member RAS oncogene family)
- Ranbp2 (RAN binding protein 2)
- Rfxank (regulatory factor X-associated ankyrin-containing protein)
- Srf (serum response factor)
- Tubb2a (tubulin, beta 2A class IIa)
- Ube2i (ubiquitin-conjugating enzyme E2I)
- Xpo1 (exportin 1)
- Ywhab (tyrosine 3-monooxygenase/tryptophan 5-monooxygenase activation protein, beta)
- Ywhae (tyrosine 3-monooxygenase/tryptophan 5-monooxygenase activation protein, epsilon)
